Transcription factor: POU2F2 (POU class 2 homeobox 2)
Species: Homo sapiens
Database: ChEA3 tissue library, fibroblast
Content: genes co-expressed with the factor in samples of this tissue

Co-expressed genes (300):
STC1, UBALD2, LTO1, DUSP6, IL18BP, SMCP, RP11-574K11.31, LCE2C, GCC1, ZBTB7A, HOXD11, SLC39A5, OR4G3P, AMPD3, ZNF428, IRF2BPL, USP9YP5, NACA4P, MMACHC, RPS28, MPHOSPH6, AMZ1, NSUN5P2, ZNF302, XXBAC-BCX105D18.9,
RP13-347D8.1, TRNP1, PRICKLE4, AC016831.5, CAPN12, GRIP2, EGFL8, CDCP1, LCMT2, NKX6-2, HMGN1P34, PPT2-EGFL8, STIMATE-MUSTN1, LCE2D, ATP6V1C2, CCR10, PAQR7, RP11-287F9.1, PERM1, RPL17-C18orf32, RPSAP48, MGLL, GPR37L1, OAF, IER5,
AC105052.1, TBCA, CBARP, CTD-2195M18.2, CTD-2017D15.1, RP11-328J14.2, PCMTD1P7, CTB-10G5.1, POLR2E, CXCL1, BMP2, TSPAN14, TMEM158, DUSP4, RP11-766H1.1, CTD-2192J16.22, FGF23, MAFF, ZFP36L1, EMILIN3, PIK3CD, DOC2A, PTPN1, ADORA2A, IL1B,
CETN3, TSEN34, PHLDA1, CD63, CASKIN1, RPL34, RPS6KA6, JMJD7-PLA2G4B, SIRT3, PGRMC2, GATC, RP11-542C16.2, MAVS, VN1R67P, CXCR5, KB-1027C11.4, RPL27A, TMEM184A, NPRL3, HOXC9, KMO, CYCSP23, IRAK2, RP11-1259L22.2, CRYBG1,
SMIM22, ELL, TPCN1, FOXQ1, AP1M1, SH3KBP1, BTG1, AP5Z1, ALG1L12P, NEDD4L, ATAD3C, AC074141.1, CNNM2, RP11-468E2.2, CCN1, P2RX5-TAX1BP3, PID1, BMPR1B, PRRG3, CMIP, E2F3, BEST1, SOX12, GS1-393G12.13, INHBA,
ATP5MG, LRRC69, EIF5B, KCNJ15, BRICD5, AC005094.2, BNIP3P33, AKT2, SINHCAFP3, UQCC5, CWF19L2, MAP3K5, CISD3, SLC16A3, ELOCP20, ITPRIPL2, ETS2, HPCAL1, SPRED3, ERN1, CSF3, CIMIP2B, BTN3A2, MAP4K4, PAPPA,
RP11-170N16.2, ERO1B, PLEKHA3, RNASEK-C17orf49, TRIOBP, DRC10, IL6, B3GNT4, PHLDA2, IER5L, RP11-350E12.6, HPR, CYCSP55, TAOK3, RP11-134F2.7, RPL37P15, PLP2, RP11-603J24.9, RPS27A, IL27RA, UBE2R2, TEN1-CDK3, KCTD4, TREH, EMP1,
MYO10, SLC20A1, KIR3DX1, A1BG, OSGIN1, EIF2S2, PTCD1, RPL36A, ITGA2, PRPF38B, TIMM13, SHOX2, UTP3, NCOA6, MMP3, IL1A, KCNJ2, MOSMO, CSF2, BTBD9, FKBP11, RP11-402G3.5, NTM, UQCRB, ORAI1,
RPLP1, ANPEP, KRT26, ST3GAL3, PLEKHG5, POMT2, KCNJ3, GLIS3, SPMIP4, TMEM161A, NMT1, S100A8, ZDHHC9, CIDEB, SLC15A3, CTC-479C5.12, SLC5A2, CHMP4B, FOXL2, APBB2, RP11-367E12.4, JMJD8, GS1-388B5.4, MPHOSPH8, COX17,
CAMK2N1, EIF3J, UBE2J2, TMEM79, HSPE1P25, GRK5, NR2F2, ACO1, FMNL3, MAFG, TNIP1, CNIH3, TCIM, LSMEM2, RAD9A, NR2C2AP, RP11-402K9.1, CTD-2287O16.1, CCDC74BP1, CHRNE, ACP3, CCDC25, SYNRG, OSGIN2, RP11-447H19.4,
BCL6, CH17-8C20.5, BCS1L, RPL36P16, PI4K2A, DSCR8, OR7E94P, IER3, THSD4, PCGF2, SPOUT1, ST3GAL2, ARHGAP22, TBCAP3, C2CD2L, RNF214, TRIM25, RP11-2C24.9, RAB5B, JHY, RPL37A, CCNK, EPB41L1, NAMPT, PDE4A,
DGKE, DAQB-143M3.10, TCEA1P2, MAX, LCE4A, P2RY11, CD82, CTC-329H14.1, RBM25, RIN1, C19orf47, TWIST2, MYADM, NFIC, HSPA5, WIPF2, NCALD, RP11-844G16.1, SERPINA9, RAPGEF3, LCE2A, SLC16A6, FTH1, ITPRIP, ERN2
